# amyotrophic lateral sclerosis type 10

Organism: Rattus norvegicus
Source: Rat Genome Database disease ontology annotations
Evidence codes: ISO sequence orthology; ISS sequence or structural similarity

An amyotrophic lateral sclerosis that has material basis in mutation in the TARDBP gene on chromosome 1.

Genes annotated directly (5):
- Tardbp (TAR DNA binding protein): ISO from CTD; ISO from OMIM; ISO from ClinVar PMID:17576681; 1 more
- Erbb4 (erb-b2 receptor tyrosine kinase 4): ISO from ClinVar PMID:25741868
- Optn (optineurin): ISO from ClinVar PMID:20428114
- Tuba4a (tubulin, alpha 4A): ISO from ClinVar PMID:25741868
- Sod1 (superoxide dismutase 1): ISO from ClinVar PMID:14506936

Identifier: DOID:0060201
Synonyms: ALS10; amyotrophic lateral sclerosis 10; AMYOTROPHIC LATERAL SCLEROSIS 10 WITH OR WITHOUT FRONTOTEMPORAL DEMENTIA
Parent terms: is a amyotrophic lateral sclerosis
